Organism: Homo sapiens
Source: Probes & Drugs

Targets (5):
- ELANE (elastase, neutrophil expressed): biochemical pActivity 7.41
- KLKB1 (kallikrein B1): biochemical pActivity 4.91
- PLAU (plasminogen activator, urokinase): biochemical pActivity 5.82
- CTRC (chymotrypsin C): biochemical pActivity 7.24
- F2 (coagulation factor II, thrombin): biochemical pActivity 6.41

Compound: PD179504
